# Purine metabolism(Mus musculus)

Organism: Mus musculus (genes given as human orthologs)
Source: Harmonizome dataset WikiPathways Pathways 2014
Set type: pathway

Genes (158):
ADA, ADCY1, ADCY10, ADCY2, ADCY3, ADCY4, ADCY5, ADCY6, ADCY7, ADCY8, ADCY9, ADK, ADPRM, ADSL, ADSS1, ADSS2, AK1, AK2, AK4, AK5, AK7, ALLC, AMPD1, AMPD2, AMPD3,
APRT, ATIC, CANT1, DCK, DGUOK, ENPP1, ENPP3, ENTPD1, ENTPD2, ENTPD3, ENTPD4, ENTPD5, ENTPD6, ENTPD8, FHIT, GART, GDA, GMPR, GMPR2, GMPS, GUCY1A1, GUCY1A2, GUCY1B1, GUCY2C, GUCY2D,
GUCY2F, GUK1, HPRT1, IMPDH1, IMPDH2, ITPA, NME1, NME2, NME3, NME4, NME5, NME6, NME7, NPR1, NPR2, NT5C, NT5C1A, NT5C1B, NT5C2, NT5C3A, NT5E, NT5M, NTPCR, NUDT2, NUDT5,
NUDT9, PAICS, PAPSS1, PAPSS2, PDE10A, PDE11A, PDE1A, PDE1B, PDE1C, PDE2A, PDE3A, PDE3B, PDE4A, PDE4B, PDE4C, PDE5A, PDE6A, PDE6B, PDE6C, PDE6D, PDE6G, PDE6H, PDE7A, PDE7B, PDE8A,
PDE8B, PDE9A, PFAS, PGM1, PGM2, PKLR, PKM, PNP, PNPT1, POLA1, POLA2, POLD1, POLD2, POLD3, POLD4, POLE, POLE2, POLE3, POLE4, POLR1A, POLR1B, POLR1C, POLR1D, POLR1E, POLR1H,
POLR2A, POLR2B, POLR2C, POLR2D, POLR2E, POLR2F, POLR2G, POLR2H, POLR2I, POLR2J, POLR2L, POLR3A, POLR3B, POLR3C, POLR3D, POLR3E, POLR3F, POLR3G, POLR3GL, POLR3H, POLR3K, PPAT, PRIM1, PRIM2, PRPS1,
PRPS1L1, PRPS2, PRUNE1, RRM1, RRM2, RRM2B, URAD, XDH

Link: http://www.wikipathways.org/instance/WP2185_r82867
